Set: 12874079-Table3d
Species: Homo sapiens
Database: Harmonizome dataset GeneSigDB Published Gene Signatures
Study: PMID:12874079
Link: http://genesigdb.org/genesigdb/signaturedetail.jsp?signatureId=12874079-Table3d
Set type: PubMedID
Association: gene-PubMedID associations by PubMedID of publication reporting gene signature
Measurement: association by data aggregation

Genes (26):
BARX2, BATF, BTG2, CCNA2, CCNG2, CENPF, DNASE1L3, FAT1, FOS, FOXM1, GADD45B, H2AC19, H2BC11, HSF1, LDOC1, MCM5, PAX9, PITX1, PLAGL1, RFC4, RUVBL1, SRF, TEAD3, TMEM184B, TOP2A,
ZFP36
